Transcription factor: Timeless (timeless circadian clock 1)
Species: Mus musculus
Database: TransmiR v3, ChIP-seq

Level 1: binding at a predicted promoter (1):
- mmu-mir-101c
